PMC10290283-biol-2022-0622-sm3.pdf-409-TIGD6 TIGD6
Homo sapiens, Enrichr library Rummagene transcription factors

Study: PMC10290283
Set type: gene sets mined from supplementary tables of open-access papers
Resource: https://rummagene.com/

Genes (35):
DNAJC30, FNBP1, FOXN3, HBE1, DGKG, OCA2, DUSP28, PLP2, NUBP2, LRSAM1, DPEP3, RFLNA, HIKESHI, TPTE, LYPLA1, PALM2AKAP2, RNASE3, PTPN21, TPTE2, CD2BP2, ZNF431, LRG1, TEP1, ING3, VWA2,
ILK, DCLK2, ATF3, SCML2, CRCP, PHACTR3, ADAMTS1, AOPEP, SAC3D1, RNASE2
